# protein-malonyllysine demalonylase activity

Organism: Pseudomonas aeruginosa PAO1
Source: Gene Ontology annotations
Aspect: molecular function
Evidence codes: IEA electronic annotation

Catalysis of the reaction: N(6)-malonyl-L-lysyl-[protein] + NAD+ + H2O = 2''-O-malonyl-ADP-D-ribose + nicotinamide + L-lysyl-[protein].

Genes annotated directly (1):
- PA1125 (NAD-dependent protein deacylase): enables, IEA

Identifier: GO:0036054
Synonyms: peptidyl-malonyllysine demalonylase activity; protein lysine demalonylation activity; protein malonyl lysine demalonylation activity
Parent terms: is a hydrolase activity, acting on carbon-nitrogen (but not peptide) bonds, in linear amides; is a catalytic activity, acting on a protein
